invasive lobular carcinoma
Rattus norvegicus, Alliance of Genome Resources disease annotations

A breast lobular carcinoma that is characterized by infiltration into the tissue of the breast outside of the lobule where it originated.

Identifier: DOID:3457
Synonyms: infiltrating lobular carcinoma; invasive lobular breast carcinoma
Parent terms: is a breast lobular carcinoma
Evidence codes: IEA electronic annotation

Associated genes (9):
- Erbb2 (erb-b2 receptor tyrosine kinase 2): marker via orthology, IEA based on ERBB2 (Hsa)
- Ctnnb1 (catenin beta 1): marker via orthology, IEA based on CTNNB1 (Hsa)
- Cd44 (CD44 molecule): implicated via orthology, IEA based on CD44 (Hsa)
- Ccnd2 (cyclin D2): implicated via orthology, IEA based on CCND2 (Hsa)
- Faslg (Fas ligand): marker via orthology, IEA based on FASLG (Hsa)
- Stat5a (signal transducer and activator of transcription 5A): marker via orthology, IEA based on STAT5A (Hsa)
- Ccnd1 (cyclin D1): implicated via orthology, IEA based on CCND1 (Hsa)
- Cdh1 (cadherin 1): marker via orthology, IEA based on CDH1 (Hsa)
- Ctnna1 (catenin alpha 1): marker via orthology, IEA based on CTNNA1 (Hsa)
